# Esrrg (estrogen-related receptor gamma)

Organism: Mus musculus
Source: TransmiR v3, literature

Activated microRNAs (2):
- mmu-mir-499: PMID 23676496
- mmu-mir-208b: PMID 23676496
